# early-onset dystonia and/or spastic paraplegia

Organism: Danio rerio
Source: Alliance of Genome Resources disease annotations
Evidence codes: IEA electronic annotation

A dystonia characterized by variable onset of dystonia, spasticity, or both that has material basis in heterozygous mutation in the ATP5MC3 gene on chromosome 2q31.1.

Associated genes (3):
- atp5mc1 (ATP synthase membrane subunit c locus 1): implicated via orthology, IEA based on ATPsynC (Dme)
- atp5mc3a (ATP synthase membrane subunit c locus 3a): implicated via orthology, IEA based on ATP5MC3 (Hsa), ATPsynC (Dme)
- atp5mc3b (ATP synthase membrane subunit c locus 3b): implicated via orthology, IEA based on ATP5MC3 (Hsa), ATPsynC (Dme)

Identifier: DOID:0070445
Synonyms: ATP5G3-ASSOCIATED DISORDER; DYTSPG
Parent terms: is a autosomal dominant disease; is a hereditary spastic paraplegia; is a dystonia
